# MP_ABNORMAL_MICROGLIAL_CELL_MORPHOLOGY

Organism: Mus musculus
Source: MSigDB 2026.2.Mm, Mammalian Phenotype Ontology

any structural anomaly of the small, migratory, phagocytic, interstitial cells derived from myeloid progenitor cells and found in the parenchyma of the central nervous system; microglia are scavengers, engulfing dead cells and other debris, and in Alzheimer's disease, microglia are found associated with dying nerve cells and amyloid plaques

Members (93):
1600014C10Rik, Abcd1, Abcd2, Abhd12, Acbd5, Acp2, Adar, App, Arsa, Arsg, Atp1a3, Atp7b, Cd200, Cd40lg, Cd81, Cers6, Chsy1, Clcn7, Clp1, Cntf, Csf1, Csf1r, Ctsd, Cx3cr1, Drd2,
Echs1, Epg5, Ercc2, Ercc6, Ercc8, Fam161a, Fam76b, Galc, Gjc2, Gns, Gpr101, Grn, Hgsnat, Hoxb8, Hsd17b4, Htt, Idua, Il18, Il34, Il4, Il4ra, Il6, Impg2, Ins2, Kcna5,
Kcnk13, Ldlr, Lrrk2, Mapt, Mdga2, Mfsd8, Mir592, Ndufs4, Neu1, Npc1, Nxnl1, Ogg1, Parl, Plp1, Ppt1, Prelp, Psap, Pstpip2, Ptpn6, Rho, Rsph9, Scarb2, Scyl1, Slc20a2, Slc25a46,
Slc33a1, Slc6a8, Slc9a6, Snca, Sod1, Spi1, Spp1, Sumf1, Susd4, Tardbp, Tnfrsf1a, Tnfrsf1b, Trib2, Tspan2, Tyrobp, Vps35, Wwox, Zfp106

Exact source: MP:0000136
